PIKFYVE
Homo sapiens, Harmonizome dataset PhosphoSitePlus Substrates of Kinases

phosphoinositide kinase, FYVE finger containing. Phosphorylated derivatives of phosphatidylinositol (PtdIns) regulate cytoskeletal functions, membrane trafficking, and receptor signaling by recruiting protein complexes to cell- and endosomal-membranes. Humans have multiple PtdIns proteins that differ by the degree and position of phosphorylation of the inositol ring. This gene encodes an enzyme (PIKfyve; also known as phosphatidylinositol-3-phosphate 5-kinase type III or PIPKIII) that phosphorylates the D-5 position in PtdIns and phosphatidylinositol-3-phosphate (PtdIns3P) to make PtdIns5P and PtdIns(3,5)biphosphate. The D-5 position also can be phosphorylated by type I PtdIns4P-5-kinases (PIP5Ks) that are encoded by distinct genes and preferentially phosphorylate D-4 phosphorylated PtdIns. In contrast, PIKfyve preferentially phosphorylates D-3 phosphorylated PtdIns. In addition to being a lipid kinase, PIKfyve also has protein kinase activity. PIKfyve regulates endomembrane homeostasis and plays a role in the biogenesis of endosome carrier vesicles from early endosomes. Mutations in this gene cause corneal fleck dystrophy (CFD); an autosomal dominant disorder characterized by numerous small white flecks present in all layers of the corneal stroma. Histologically, these flecks appear to be keratocytes distended with lipid and mucopolysaccharide filled intracytoplasmic vacuoles. Alternative splicing results in multiple transcript variants encoding distinct isoforms.[provided by RefSeq, May 2010] (NCBI Entrez Gene Database, 200576)

Link: http://www.ncbi.nlm.nih.gov/gene/200576
Set type: kinase
Association: substrate-kinase associations from low-throughput or high-throughput phosphoproteomics data
Measurement: association by data aggregation

Genes (1):
AKT1
